Pneumococcal Bacteraemia
Homo sapiens, Harmonizome dataset DisGeNET Gene-Disease Associations

Link: https://www.disgenet.org/browser/0/1/0/C1142127
Set type: disease
Association: gene-disease associations curated from genetic association studies
Measurement: genetic association by data aggregation from genome-wide association and other genetic association studies

Genes (11):
ALB, CFAP92, CFH, CRP, HCCS, HMGB1, MASP2, MBL2, OR6P1, TLR2, TLR4
